Organism: Homo sapiens
Source: Harmonizome dataset DisGeNET Gene-Disease Associations
Set type: disease
Association: gene-disease associations curated from genetic association studies
Measurement: genetic association by data aggregation from genome-wide association and other genetic association studies

Genes (18):
- BDNF (brain derived neurotrophic factor)
- CCND1 (cyclin D1)
- CRH (corticotropin releasing hormone)
- CXCL8 (C-X-C motif chemokine ligand 8)
- DCDC2 (doublecortin domain containing 2)
- DRD2 (dopamine receptor D2)
- GRM5 (glutamate metabotropic receptor 5)
- GRM7 (glutamate metabotropic receptor 7)
- IL6 (interleukin 6)
- LRIT1 (leucine rich repeat, Ig-like and transmembrane domains 1)
- LTBP3 (latent transforming growth factor beta binding protein 3)
- NOS1 (nitric oxide synthase 1)
- OXTR (oxytocin receptor)
- PAM (peptidylglycine alpha-amidating monooxygenase)
- POMC (proopiomelanocortin)
- REN (renin)
- SHCBP1 (SHC binding and spindle associated 1)
- SLC6A4 (solute carrier family 6 member 4)

Gene list: Psychosocial Stressor
Link: https://www.disgenet.org/browser/0/1/0/C0748073
